# PRDM8 (PR/SET domain 8)

Organism: Homo sapiens
Source: ChEA3 tissue library, osteoblast
Content: genes co-expressed with the factor in samples of this tissue

Co-expressed genes (300):
HOXC13, HOXD13, HELZ2, E2F4, AL078584.1, HOXC11, RGL3, WDR90, SHFL, SHROOM1, CLEC11A, REC8, CAPN15, TJAP1, MATN2, CLASRP, HLA-C, BATF2, LYPD3, ARID3A, PARP9, OGFR, ISL1, SAFB2, DRC4,
PBX4, IL4I1, SCRIB, KCNQ3, PNPLA2, OR13C2, CORO6, PIDD1, SAP25, TOP3B, CYBC1, INTS11, DKK1, LLGL1, PARP10, HLA-H, PRR29, CDK10, ZDHHC23, IRF9, TNFAIP2, ATG16L2, PGS1, TBX4, RAPGEF3,
MYLKP1, TRIM25, MED25, SFRP1, CPSF1, PBX2, FBXL19, TMEM94, DHX58, ABHD17A, TERT, FAM167A, PCDH8, PRKG2, TRABD2A, HIP1R, RP11-371A22.1, GGA1, SHOX2, CNNM1, DUS1L, KLHL17, RP3-509I19.1, SMARCC2, LY6E,
TYK2, CTSC, TBX3, SALL1, TRABD, ISL2, XXBAC-BPG246D15.9, RP11-468E2.4, EIF4BP2, STAMBPL1, TLNRD1, HOMER3, NDRG4, TBX5, TMEM259, CTD-2576F9.1, CLDN11, PRKD2, HLA-B, PSG9, GPRC5B, EPOR, TRIM14, CD79B, HMG20B,
EHMT2, RPL26P3, HLA-E, RHOT2, HOXD12, UNK, ALG1L3P, SNX19P2, ECEL1P2, SLC25A28, STK11, SORBS1, ODAD3, PRLR, CTA-351J1.1, CTD-2545G14.7, ATG4B, MRI1, CPXM1, ZNF76, IL22RA1, ZNF536, AC018738.2, UNC93B6, TOR4A,
HIC1, MOV10, CLIC6, PIGQ, SLC26A6, OR7E4P, SLC27A2, LOC440461, NAA40, COL7A1, C22orf15, BRAT1, WASH6P, RNF31, CSF3, PISD, GRTP1, GATD1, RP11-80H5.5, GPX1P2, TLE1, MEN1, SLC16A5, XPC, JADE2,
TCIM, NLRC5, CSF1, RP11-64K7.1, MSMP, ACBD4, OLFM4, FBRSL1, ATG2A, PSG3, LPIN3, PPP1R16A, F10, CHRM2, TBX2, ADGRG6, PGM5P4, CCDC74B, S1PR3, FAM162B, LMTK3, ADM, ACVRL1, CRTC1, CFAP126,
STRA6, CTC-260F20.3, TAF1C, PIM3, GPR153, SLC2A8, PRIMA1, SUCLA2P1, SERPINH1P1, SHOX, MLLT6, EEF1A1P19, CACTIN, STAT5B, DUSP4, IFIH1, CAVIN2, PARP14, PIF1, DDX11, PHF1, TNFRSF14, PSG4, FAM229A, CLDN7,
RP11-78F17.3, SSTR1, FOXF1, FZR1, RAB3D, IRX2-DT, RP11-589F5.4, KRTAP10-6, SNAI1P1, AC069368.3, OTULINL, UNC93B2, ARAP1, GMPR, LINC02572, ZNF316, IER5, HSP90AA6P, WASH7P, OR4M1, SVIL, SOD3, ACKR4, HSPB3, TRIM8,
HOXD10, ATXN7L2, WASH2P, NLGN2, CTD-2410N18.5, MASP1, RSPO4, TWIST2, CIMAP1B, RP13-88F20.1, CNN2P1, IFI6, SOX13, ABHD8, PTPRN2, FOXF2, IL17RC, RPL3P2, GATA2, ANO4, REXO1L2P, IRF2BPL, SIRPAP1, BTN3A2, OBSL1,
SMTNL1, AGAP3, CEBPB, CLK3, ENGASE, PSG7, ANKRD2, WASH3P, MEIS1, CRABP1, RAD9A, AC016739.2, ZNF703, PARP4P1, SAA2-SAA4, FTH1P3, TYMP, RPSAP53, KRT8P48, SUPT16HP1, INO80E, RP11-169K16.8, SIM1, GLRXP3, AGTRAP,
RIPOR3, MAP3K12, ARAP3, NACA3P, OAF, ATP5F1EP2, HOXA11, SBNO2, BCL2L1, GIGYF1, REPIN1, CASP1, IL7R, RP11-60C6.5, ANKRD35, HDAC10, UPF1, CBX7, TCF21, SEMA4D, NYNRIN, OSBPL5, RCN1P2, ATP2A3, PSG10P
